Set: Spasticity mental retardation
Species: Homo sapiens
Database: Enrichr library Rare Diseases GeneRIF ARCHS4 Predictions
Set type: genes associated with a disease
Resource: https://www.ncbi.nlm.nih.gov/gene/about-generif

Genes (200):
ABI2 ACACA ADGRB2 ADGRL1 AFF4 AGAP1 AGAP3 ANK2 AP2B1 APBB1 APLP1 APP ARHGAP21 ARHGAP35 ARHGEF12 ARHGEF4 ASPNAT ATN1 ATP1A3 ATP6V0A1 B3GAT1 B4GALNT4 B4GAT1 BRSK1 BSN
C14orf132 CADM3 CAMSAP2 CDC42BPB CDK16 CELF3 CELSR2 CKAP5 CLASP1 CLASP2 CLIP3 CLSTN3 CLTC CTIF CTNNA1 CTNND1 DAB2IP DAG1 DBN1 DCLK1 DCTN1 DDB1 DIP2C DIRAS1 DLG4
DLGAP1 DNAJC6 DNM1 DOCK3 DPYSL5 DST DYNC1H1 DYNC1LI2 EMC1 ENO2 EPB41L1 EPN2 EXOC6B EXTL3 FADS2 FAIM2 FAM131B FAM168A FAM168B FBXW11 FEZ1 FMNL2 FNBP1L GABBR1 GALNT17
GDI1 GNAO1 GPRC5B GTF2I GTF3C1 HCN2 HERC2 HPCAL4 HR IGSF8 ITSN1 KCNQ2 KIF1A KIF1B KIF3C KIF5A KLC1 KLC2 LANCL1 LGALS7B LGI3 LLGL1 LMTK3 LORICRIN LSS
LYNX1 MAGED1 MAP1A MAP2 MAP4 MAPK8IP1 MAPK8IP2 MAPRE3 MEGF8 MGAT5B MPDZ MTCL2 MTOR MYH10 MYO5A NAPB NCDN NCKAP1 NCS1 NDFIP1 NDRG4 NECTIN1 NEO1 NFASC NGRN
NLGN2 NRXN2 NYAP1 OLFM2 PAFAH1B1 PANK3 PDZD4 PJA2 PKP4 PLXNA1 PNMA1 PNMA2 PNMA8A PODXL2 PPFIA3 PPP2R1A PPP2R2C PREPL PRRC2B PSAPL1 PSD3 PTK2 PTPN11 PTPRS RAB3A
RAB6B RBFOX2 RIMS3 ROBO1 RP5-1187M17.10 RPRD1A RTN3 RUSC2 SCAMP5 SCARB2 SCD5 SCRN1 SEPTIN3 SERINC1 SERPINA12 SEZ6L2 SLC22A17 SLC25A23 SLC9A6 SNAP91 SORT1 SPAG9 SPIN1 SPTAN1 SPTBN1
SPTBN2 SPTBN4 SREBF2 STXBP1 SULT4A1 SV2A SYT1 SYT11 TBC1D16 TJP1 TMEM151B TMEM59L TNPO2 TPPP TUBB2A TUBB4A UBA1 UBFD1 UNC13A USP22 WASF1 WDFY3 YWHAG ZC3H7B ZFYVE9
